# HIP Sig 05 covariate

Organism: Homo sapiens
Source: Enrichr library Enrichr Users Contributed Lists 2020
Set type: gene lists contributed by users
Resource: https://maayanlab.cloud/Enrichr

Genes (1001):
CCDC38, PLCB4, SUCLA2, IQSEC2, BCAP29, NUS1, PHKG1, IL17RA, ACE, FLT3, STEAP1, PGM5, SCGB1C1, PI16, MDC1, RASGEF1B, FKBP3, MYCL, ACY3, SYT9, SCN7A, MAST3, PREX1, SPP1, DKC1,
GSE1, ARRB1, SART3, ASRGL1, TAOK3, ZNRF3, CP, WNT2, DPF1, SCRG1, PRRG1, IQGAP1, BSDC1, CLEC7A, LRRC10B, SLC25A28, FREM1, UBXN2A, PSPH, CRHR2, SLC12A2, SPATA25, ALOX5, GALNT9, SPEG,
RAD54B, COPZ2, RILPL2, CD200, RBM47, UBLCP1, LIN7C, RAB8B, PHF14, MOSPD1, SFMBT2, KLHL26, ITPRIPL1, AGAP2, NCAM2, MTCL1, GBP3, AGFG2, SNX6, KRCC1, RETSAT, MKX, HS3ST5, PNP, ACVR1B,
PCGF3, UBE2D3, SNRNP25, FAM149A, KLF16, MEF2D, GRIN2C, ADAMTS1, GALNT7, PRKG2, RBPMS, NF2, GRIN2B, SLC2A12, PEX26, GPNMB, CGB7, NARF, ACTB, ASCL1, NIPA2, MYCLP1, CNR2, MTBP, GRHL1,
MINPP1, ATPAF1, RAB3IP, STEAP1B, TAF8, NAF1, RAI14, ARHGEF7, PROZ, JAKMIP1, TEF, TTLL7, LSM14B, ESYT2, BAX, GALC, HCFC1, COTL1, LMAN2, VSNL1, ASB11, CDH13, MCTP2, ADCYAP1R1, SH3BGRL3,
HIRIP3, ZBTB12, C1QTNF6, YIPF1, TMEM41B, DPY19L4, PLEKHG1, PSMB11, MUC6, SLC5A5, GZMM, QTGAL, PDCL2, UBL5, PPP2R3C, ST6GALNAC6, LIFR, TFF3, SLITRK6, BCKDHB, CRTC1, ARG1, SLFN5, SNRPD3, BAP1,
PIK3R2, NHSL1, NDUFAF4, ARHGEF5, SLC25A24, ASPH, TAGLN, GREM2, MINK1, RBP1, KIF9, CYB5A, KLC3, TFCP2L1, SF3B3, WNT1, PLD2, CAMK2A, TMEM198, OCM2, TRABD2B, ABR, CMTM8, BCL9L, CALR3,
KIF15, DBN1, C2CD4C, ST6GALNAC4, DNM1L, PPP2R3A, TNFRSF19, G0S2, GPD1L, LRPAP1, TRPV4, SNRPA, PLIN4, SHANK1, TMEM169, CMPK1, MRPS16, GHSR, PHTF1, CAMKV, GLOD5, CLIC5, BCAP31, KLF6, TRIM46,
CCDC68, CNTROB, GSTM5, NGEF, COLGALT2, CCNC, EFNA5, SLC30A3, RNF223, VPS72, SLC9B1, LCK, ELAVL4, PTGDS, NEK7, KCNIP1, PLA2G2C, APOC1, SLC38A12, TNFRSF25, MIP, CLRN1, TRAIP, MYZAP, PAQR5,
SGMS2, NR1D2, CPEB2, CCDC106, IREB2, FBLN5, SH3KBP1, NPC1L1, AGO2, EIF3K, MFGE8, HAP1, ATP11C, FRAT1, PSD2, POLR2F, ERF, ADAMTSL3, SERPINB9, CSTF1, WNT7A, KALRN, ACTA1, MOSPD2, SLC4A2,
AP1M1, COL6A1, ZIC3, CD4, SOSTDC1, ACTL6B, CHST15, CORO6, AAGAB, GRIN3B, FMOD, NSMCE2, LUC7L2, POF1B, CORO2A, ABCA4, SRF, SPTLC2, NUAK1, CSPG5, CDR2, DLG4, CRLF1, LRP4, LGALS9C,
MIB2, HSPB1, SPC24, CHD5, EWSR1, ELFN2, PTPN3, SSTR1, ELMO1, AXL, TNFRSF8, PADI4, IGFBP2, MANEA, CCDC85C, ANAPC11, CA10, IPO13, OCLN, CGNL1, SRPK2, LHFPL4, AP3S1, PTRH1, ENTPD5,
NAALADL2, MCF2, SH3BP5, MRPL13, KCNA3, PRLR, RAB1C, ASB18, GFOD1, ANXA2P2, ARMC7, PDZD4, TUB, NR4A1, CPXM2, DOK4, AKT2, LAMA2, DYNC1I2, KCNC4, PLCD3, DCXR, SLC1A2, VSTM2L, NHLH1,
VMA21, RABL3, JPH3, ENTPD2, IHH, GSTM2, PFAS, VAT1L, ADCY1, ACSS1, TCEAL5, SLC1A3, SH3D19, SNRPG, EHMT1, POLR2M, CAV3, C5AR2, APOE, OTUB2, LRCH1, LYPLA1, GBP2, WFIKKN2, ALDH3B1,
DNAH8, ANKRD42, SH3BP2, ALS2CL, SPTSSB, KMT2D, CYYR1, TFB2M, NXNL1, WNT10B, FGFR4, CCDC88B, FRMD3, PROCA1, RGS17, SUSD4, SCGB1C2, AGTR2, MMRN2, KL, BEST3, EFCAB7, COQ10B, RASAL1, ARMC6,
ACAD9, SYNGAP1, CHD3, STMN1, ZBTB16, SNX7, CSRP2, ARNT2, SLC13A4, NUDT3, CD74, SLC31A1, HSD17B12, GTF2H3, SLC37A2, CAMTA1, RCAN1, LMBRD1, CDH3, ACKR2, GMIP, BAHD1, PIGY, SLC27A1, IL1R1,
BHMT2, ZPBP, CGB1, CLEC18C, RGS5, FOLR1, LGI4, RBM44, AQP1, SMAD3, VWC2L, GPC3, TMEM44, EIF4EBP2, CABYR, MOB4, MYO5B, CHERP, LGR5, FBLL1, MPHOSPH6, RABL6, KCNIP4, ICAM5, ANGEL2,
DDAH2, FBLN2, TFG, IFNLR1, KCNS2, CDK10, FBL, MYO10, SLC4A5, TST, EXOSC4, HFE, CHRM5, ASAH1, IFIT2, TDRD9, LZTS3, DSC2, MTUS1, EMP2, TCF7, KLF4, HOMER2, CRB3, TMEM65,
LINGO3, GREM1, WLS, GRAMD4, IGF1, SLC38A11, CDK5R2, GLTPD2, LGALS9B, CXCL16, PDE4D, PCOLCE, PPP2R5E, CGB3, VPS39, MFAP3L, RAB11FIP1, ARL5A, STRA6, KCNJ16, KCNC2, CUL4B, CORO7, PTPRB, ITPR3,
PCDHB1, SLC4A11, FCGR2A, OTOP2, LIMD2, AMPD2, AP4M1, F12, INPP1, KIF17, E2F7, PSCA, ITGAL, PELI1, ETS2, FMO2, ARHGAP28, PMAIP1, NEXN, PLOD2, MCAT, MAN2A2, ZCRB1, PHF11, CDC37L1,
ACSS3, BBC3, C1QTNF3, BCHE, EIF5A2, SPOCK3, TOB1, ZFAND3, CLIC6, PAK6, HINT3, SUDS3, PGBD5, TEX15, ANO5, CDC50A, EPHB3, CNTN1, PAICS, CD164, STX6, GCNT2, SEZ6L, DUSP23, FGD2,
LMO1, EIF4E1B, EFNB3, PROS1, ANXA1, NPM3, HTR2C, MROH7, CLDN10, PDZD9, DHX38, ROR1, PPHLN1, CDKL4, ABHD17C, SGSM2, PCDH9, IER5, STX7, OPN3, IL11, GPC2, ATP6V0A2, CTNNBL1, PTPN4,
CD59, DDN, ACOT2, STEAP4, FCRLA, IP6K2, RGS12, CAPZA1, GOLGA2, UNC13A, NCAN, OSR1, SPATA6, CDKN1B, BICD2, LHB, CUL4A, SLC8A2, FBXO41, GAS2, CENPK, WFS1, GGT5, ARFIP1, GPR37L1,
FAM169A, UBE2U, ZFAND2B, ST6GALNAC2, MRAS, FAM124A, MPO, IMPA2, FAM13B, GPR180, RASSF6, ABHD16A, PDCD10, LY9, EFNB1, NMU, DDC, VGLL4, PEX11B, TECPR2, STAP1, SDK1, UNC5A, LEPR, CHI3L1,
ARL4A, TMEM230, ORC4, PAIP1, TOM1L1, CEP83, BLVRB, ANXA6, SLC16A12, HNF4A, OAF, GAB4, TLR3, HSPA4L, BCAN, C1QL1, CELF6, ACOT1, RPRML, FSTL4, PTS, GPR143, LGALS9, ZCCHC14, TMEM47,
SMAGP, JUN, ID4, CDK20, KCNE2, TMEM232, GCOM1, COX6B2, SACM1L, MIB1, TDRD3, FBXO5, RAP2B, THRA, SCN1A, NIPAL2, EPN3, DAPK1, THUMPD2, FBXO3, SH2D5, KBTBD11, SDSL, GPD2, BEAN1,
FIBIN, SLIT2, SAV1, ARC, TCERG1, ITGB6, RPL12, DIO2, VRK3, ADRA2C, GPT2, PTPN1, MPRIP, KCNH3, MECOM, ADO, CHM, EIF3I, WARS2, SGPP1, SPON1, KCTD9, EDIL3, MIEN1, CGN,
ASS1, MPEG1, LCN2, MT-CO2, SGCA, IGF2, GAB2, ARF3, CELF3, CILP2, EMD, GCLM, DERA, FLVCR2, CAMK2G, CACNB4, PSD, U2AF2, MDFIC, AFF1, SMPX, SFRP1, ADSL, CCNI, MFRP,
NSMF, PLCD1, GLRB, PLXND1, CYTIP, PHGDH, BRPF3, MBD1, RAPGEFL1, CGB5, GBE1, PEMT, PCED1A, TM9SF4, NIM1K, YES1, CAST, GIT1, MSX1, EXOSC7, KLK7, CLEC18A, TRPC1, PACRG, MIPOL1,
TMLHE, LDB2, CTSC, PLAGL1, TMEM123, OGFRL1, TC2N, NFAM1, ERICH5, COL8A1, PKHD1, CGB2, CXXC1, CD44, RAP1A, SCN9A, SLC22A4, SNRPGP15, GPCPD1, TBC1D22A, PCNP, GPAM, REPS2, ORMDL3, SLC9A3,
RCOR3, ACER3, PLXNB1, AP1S2, GNG7, AHNAK, PODXL, HECW1, GSTM1, GOLGA7, SCLT1, GADD45A, TNFRSF12A, ADD2, FCGR2C, SLC22A12, STPG1, EHMT2, GPR173, PNMA1, GPR161, SEC14L1, SOWAHA, IFI44L, GRAMD1A,
NUDT4, CAPZB, PPARGC1A, BRCA1, EFHC2, DPYSL4, LPIN2, CEP120, CLEC18B, TYW5, SLAIN2, DRD5, RAP2A, JPH4, PRR32, RFC2, NQO2, LYPLAL1, TBC1D4, UPK1A, SRCAP, UBA52, GLA, NEK11, APBB2,
PGAP3, PPM1M, MCM7, STK39, COX16, NT5C1A, MEST, SHOC2, KDR, ZSCAN10, SPINK4, GBP1, ZFP57, SERPING1, TMEM132E, GZF1, CAB39L, CBFA2T3, PDP1, MT-ND3, COL14A1, DNAJB9, NSUN6, CCDC77, SLC16A8,
HTR1A, TMEM72, DMTN, PLSCR5, PPP2R2D, THOP1, SIN3B, ILF3, EGFLAM, DRAM2, HCCS, AP5Z1, ZC2HC1A, SS18L1, FKBP5, SLCO1A2, DDR2, TINAGL1, PLD5, CORIN, LMX1A, SASS6, GINM1, CMTM4, NFATC2,
JUNB, NHLH2, NOTCH1, EGR1, RNF44, BRS3, HMGN5, KCNJ4, ITGA1, DGAT2, CSPG4, KCNB1, CFL2, TBC1D9, MYO18B, RRP15, SPTBN2, RPL23A, ADAMTS16, NIN, LIN28B, HTR1F, TMEM252, NLRC3, IGSF8,
WDR13, SOX5, HEPACAM, MAN2A1, LRRC42, PBX3, GABRG3, PHACTR2, OSBPL8, ITPKA, ZIC2, FCGR2B, GUCY2C, BRF2, ST6GAL1, CALD1, CACNA1H, CMSS1, FAM47E, MYH7, SLC38A10, FLT1, SLC16A11, PCDH8, GNA11,
APOA5, ZNRF4, MBTPS1, CLDN2, TRAPPC12, SLCO2B1, DAB2, KISS1R, HTRA3, TEK, PDAP1, DRAM1, DOC2B, SRGN, NEURL1, APAF1, SULF1, POP5, CREBRF, DCAKD, SPATA2L, TEC, MTMR7, CMC1, PARP14,
RNF183, TRIM63, DPP10, APOBR, FGF12, ITM2A, ABCA1, YIPF4, EDARADD, TPD52, CLVS2, LCP2, FAM47E-STBD1, GALNT16, MLLT1, EIF4B, NCAPH, DUSP6, BLM, FNTA, SLC25A23, NR6A1, KCNJ10, EGR3, ARHGEF16,
MYO5C, ANXA2, TMX3, TGFBR2, SOX17, PPP1R3B, TPSG1, ZFP14, ENPP2, PDYN, HAUS1, SYTL3, EFTUD2, PROM1, CCDC186, EHD1, CDKN1C, MTMR1, MAB21L3, PLS3, GIMAP8, INPP4B, SLC22A8, TRIM44, PLA2G5,
BTBD9, TRPC3, KIF26A, OCM, CAMK2B, SESN1, CGB8, MSRB3, DLL1, NAT14, MKLN1, BUB1B-PAK6, RAB1B, MAU2, PIGN, KCTD15, ITIH2, VPS37B, HADH, DNAL4, SLC24A4, DCK, EPB41L3, PAQR9, PGLYRP2,
CFB
